Disease: hereditary spastic paraplegia 45
Species: Caenorhabditis elegans
Database: Alliance of Genome Resources disease annotations
Description: A hereditary spastic paraplegia that has material basis in mutation in the NT5C2 gene on chromosome 10q24.
Identifier: DOID:0110797
Synonyms: autosomal recessive spastic paraplegia 45; autosomal recessive spastic paraplegia type 45; autosomal recessive spastic paraplegia type 65; SPG45; SPG65
Parent terms: is a autosomal recessive disease; is a hereditary spastic paraplegia
Evidence codes: IEA electronic annotation

Associated genes (1):
- ntfc-1 (Cytosolic purine 5'-nucleotidase): implicated via orthology, IEA based on NT5C2 (Hsa)
